mmu-mir-137
Mus musculus, miRecords validated targets

Validated targets (5):
- Cdk6 (cyclin dependent kinase 6): PMID 18577219
- Kdm5b (lysine demethylase 5B): PMID 20439489, 20534588
- Mib1 (MIB E3 ubiquitin protein ligase 1): PMID 20506192
- Nras (Nras proto-oncogene, GTPase): PMID 20534588
- Runx2 (runt related transcription factor 2): PMID 21628588
